# THEAFLAVIN

Organism: Homo sapiens
Source: DGIdb

Targets (4):
- PIK3CA (phosphatidylinositol-4,5-bisphosphate 3-kinase catalytic subunit alpha): NCI
- PIK3CG (phosphatidylinositol-4,5-bisphosphate 3-kinase catalytic subunit gamma): NCI
- SLC2A4 (solute carrier family 2 member 4): NCI
- TAS2R39 (taste 2 receptor member 39): agonist; GuideToPharmacology
